# pituitary gonadotropin complex

Organism: Homo sapiens
Source: Gene Ontology annotations
Aspect: cellular component
Evidence codes: IPI physical interaction; NAS non-traceable author statement

A protein complex that is a protein hormone secreted by gonadotrope cells of the anterior pituitary of vertebrates. capable of regulating normal growth, sexual development, and reproductive function.

Genes annotated directly (4):
- LHB (luteinizing hormone subunit beta): part of, NAS PMID:25280580
- TSHB (thyroid stimulating hormone subunit beta): part of, NAS PMID:29935915
- CGB3 (chorionic gonadotropin subunit beta 3): part of, IPI PMID:7922031
- CGA (glycoprotein hormones, alpha polypeptide): part of, NAS PMID:25280580; NAS PMID:29935915; IPI PMID:7922031

Further genes annotated to more specific terms (1):
FSHB

Identifier: GO:0061696
Parent terms: is a extracellular protein-containing complex
Child terms with annotated genes: follicle-stimulating hormone complex (2)
